# positive regulation of tumor necrosis factor production

Organism: Danio rerio
Source: Gene Ontology annotations
Aspect: biological process
Evidence codes: IBA biological aspect of ancestor

Any process that activates or increases the frequency, rate or extent of tumor necrosis factor production.

Genes annotated directly (1):
- tirap (toll-interleukin 1 receptor (TIR) domain containing adaptor protein): involved in, IBA

Identifier: GO:0032760
Synonyms: positive regulation of TNF production; positive regulation of TNF-alpha production; positive regulation of tumor necrosis factor-alpha production; up regulation of tumor necrosis factor production; up-regulation of tumor necrosis factor production; upregulation of tumor necrosis factor production
Parent terms: is a regulation of tumor necrosis factor production; is a positive regulation of tumor necrosis factor superfamily cytokine production
Regulates: positively regulates tumor necrosis factor production
